Organism: Homo sapiens
Source: TFLink, small-scale evidence

Targets (3):
- HBA1 (hemoglobin subunit alpha 1): inferred by curator [TRRUST]; PMID 7697714, 29087512
- HBA2 (hemoglobin subunit alpha 2): inferred by curator [TRRUST]; PMID 7697714, 29087512
- HBA1;HBA2: inferred by curator [TRRUST]; PMID 7697714, 29087512

Transcription factor: ATRX (ATRX chromatin remodeler)
